polysaccharide metabolic process
Candida dubliniensis CD36, Gene Ontology annotations

The chemical reactions and pathways involving a polysaccharide, a polymer of many (typically more than 10) monosaccharide residues linked glycosidically.

Identifier: GO:0005976
Synonyms: polysaccharide metabolism
Parent terms: is a carbohydrate metabolic process; is a macromolecule metabolic process
Child terms with annotated genes: polysaccharide biosynthetic process (7); cell wall polysaccharide metabolic process (5); glucan metabolic process (9)
Aspect: biological process
Evidence codes: IEA electronic annotation

Genes annotated directly (1):
- SGA1 (glucan 1,4-alpha-glucosidase): acts upstream of or within, IEA

Further genes annotated to more specific terms (9):
CD36_13040, GDB1, GSC1, GSL1, GSL2, KRE9, PGA4, PHR2, XOG1
